# STYK1 (STY kinase 1)

Organism: Homo sapiens
Source: KEA3, PhosphoNetworks.rawKSI library
Content: substrates found on protein microarrays (PhosphoNetworks)

Substrates (28):
ABI2, AGFG2, ATOH1, CSRP3, CTTN, EIF2AK2, EIF4A2, EIF4B, EXOSC7, FOXN3, FRK, GNA12, HNRNPK, KHNYN, MAPK7, MBNL3, MLX, MRPL51, MTA1, MYRF, NIPBL, OTUD7B, PINX1, RBM17, WDR45B,
ZC3H10, ZDHHC11, ZNF502
